Relations of Homo sapiens SH3BGRL in curated interaction databases, through Pathway Commons

SH3BGRL interacts with ACSL4 (IntAct/BioGRID) [PMID 31980649]; ACSS3 (BioGRID) [PMID 35831314]; ACTB (IntAct/BioGRID) [PMID 31980649]; ACTBL2 (IntAct/BioGRID) [PMID 31980649]; ACTG1 (IntAct/BioGRID) [PMID 31980649]; ACTR2 (IntAct/BioGRID) [PMID 31980649]; ACTR3 (IntAct/BioGRID) [PMID 31980649]; AK1 (BioGRID) [PMID 31536960]; AK2 (BioGRID) [PMID 31536960]; AK4 (BioGRID) [PMID 31536960]; AKR1A1 (IntAct/BioGRID) [PMID 31980649]; ALDH1B1 (IntAct/BioGRID) [PMID 31980649]; ANTKMT (BioGRID) [PMID 34870550]; ARGLU1 (BioGRID) [PMID 33961781]; ARPC1A (IntAct/BioGRID) [PMID 31980649]; ARPC1B (IntAct/BioGRID) [PMID 31980649]; ARPC2 (IntAct/BioGRID) [PMID 31980649]; ARPC3 (IntAct/BioGRID) [PMID 31980649]; ARPC4 (IntAct/BioGRID) [PMID 31980649]; ARPC5 (IntAct/BioGRID) [PMID 31980649]; ARPC5L (IntAct/BioGRID) [PMID 31980649]; ATG12 (BioGRID) [PMID 34870550]; ATP2A1 (IntAct/BioGRID) [PMID 31980649]; ATP2A2 (IntAct/BioGRID) [PMID 31980649]; ATP5MF (IntAct/BioGRID) [PMID 31980649].
SH3BGRL interacts with ATPAF1 (BioGRID) [PMID 34870550]; BAG2 (IntAct/BioGRID) [PMID 31980649]; BRD2 (BioGRID) [PMID 33961781]; CAD (IntAct/BioGRID) [PMID 31980649]; CAPZA1 (IntAct/BioGRID) [PMID 31980649]; CAPZA2 (IntAct/BioGRID) [PMID 31980649]; CAPZB (IntAct/BioGRID) [PMID 31980649]; CD2BP2 (BioGRID) [PMID 22939629]; CFL1 (IntAct/BioGRID) [PMID 31980649]; COA4 (BioGRID) [PMID 31536960]; CORO1B (IntAct/BioGRID) [PMID 31980649]; CORO1C (IntAct/BioGRID) [PMID 31980649]; CORO2A (IntAct/BioGRID) [PMID 31980649]; COTL1 (BioGRID) [PMID 26344197]; CTTN (IntAct/BioGRID) [PMID 31980649]; DAZAP1 (BioGRID) [PMID 26344197]; DBN1 (IntAct/BioGRID) [PMID 31980649]; DCXR (BioGRID) [PMID 31536960]; DDX19A (IntAct/BioGRID) [PMID 31980649]; DDX19B (IntAct/BioGRID) [PMID 31980649]; DDX25 (IntAct/BioGRID) [PMID 31980649]; DGUOK (BioGRID) [PMID 31536960]; DSTN (IntAct/BioGRID) [PMID 31980649]; EEF1B2 (BioGRID) [PMID 34870550]; EGFR (IntAct/BioGRID) [PMID 16729043, 20029029, 31980649].
SH3BGRL interacts with ELK1 (IntAct/BioGRID) [PMID 31980649]; ERBB2 (BioGRID) [PMID 16729043]; ESF1 (BioGRID) [PMID 33961781]; ETFA (BioGRID) [PMID 35831314]; EZH2 (BioGRID) [PMID 36517590]; FABP3 (BioGRID) [PMID 31536960]; FANCD2 (IntAct/BioGRID) [PMID 31980649]; FLII (IntAct/BioGRID) [PMID 31980649]; GSN (IntAct/BioGRID) [PMID 31980649]; HADHA (BioGRID) [PMID 34870550]; HINT1 (BioGRID) [PMID 31536960]; HNRNPC (IntAct/BioGRID) [PMID 31980649]; HNRNPCL1 (IntAct/BioGRID) [PMID 31980649]; HNRNPM (IntAct/BioGRID) [PMID 31980649]; HSPA1A (BioGRID) [PMID 31980649]; HSPA1B (BioGRID) [PMID 31980649]; HSPA4 (IntAct/BioGRID) [PMID 31980649, 34870550]; HSPA7 (BioGRID) [PMID 31980649]; HSPA8 (IntAct/BioGRID) [PMID 31980649]; HSPB1 (IntAct/BioGRID) [PMID 31980649]; HSPH1 (IntAct/BioGRID) [PMID 31980649]; IGBP1 (BioGRID) [PMID 22939629]; IPO4 (IntAct/BioGRID) [PMID 31980649]; ITGA2 (IntAct/BioGRID) [PMID 31980649]; IVNS1ABP (IntAct/BioGRID) [PMID 31980649].
SH3BGRL interacts with LGALS3 (BioGRID) [PMID 31536960]; LIMA1 (IntAct/BioGRID) [PMID 31980649]; LRCH3 (BioGRID) [PMID 33961781]; LXN (BioGRID) [PMID 22939629]; LYPLA1 (BioGRID) [PMID 31536960]; LYPLAL1 (BioGRID) [PMID 31536960]; MECP2 (BioGRID) [PMID 33961781]; MPRIP (BioGRID) [PMID 33961781]; MTCH2 (IntAct/BioGRID) [PMID 31980649]; MYH14 (BioGRID) [PMID 33961781]; MYO1B (IntAct/BioGRID) [PMID 31980649]; MYO1C (IntAct/BioGRID) [PMID 31980649]; MYO1D (IntAct/BioGRID) [PMID 31980649]; MYO1E (BioGRID) [PMID 33961781]; MYO5A (BioGRID) [PMID 33961781]; MYO5B (IntAct/BioGRID) [PMID 31980649, 33961781]; MYO5C (IntAct/BioGRID) [PMID 31980649, 33961781]; MYO6 (IntAct/BioGRID) [PMID 31980649]; NSFL1C (BioGRID) [PMID 22939629]; ONECUT1 (BIND) [PMID 14988562]; PCMT1 (BioGRID) [PMID 35831314]; PFN1 (BioGRID) [PMID 34331014]; PGAM5 (IntAct/BioGRID) [PMID 31980649]; PLS3 (IntAct/BioGRID) [PMID 31980649]; PPARG (BioGRID) [PMID 30699358].
SH3BGRL interacts with PPIA (BioGRID) [PMID 35831314]; PPP1R12A (BioGRID) [PMID 33961781]; PRPS1 (IntAct/BioGRID) [PMID 31980649]; PRPS2 (IntAct/BioGRID) [PMID 31980649]; PRPSAP1 (IntAct/BioGRID) [PMID 31980649]; PRPSAP2 (IntAct/BioGRID) [PMID 31980649]; PSMA1 (BioGRID) [PMID 22939629]; PSMA5 (BioGRID) [PMID 22939629]; PSME2 (IntAct/BioGRID) [PMID 31980649]; RAI14 (BioGRID) [PMID 33961781]; RBMXL1 (BioGRID) [PMID 33961781]; RDH11 (IntAct/BioGRID) [PMID 31980649]; REEP5 (IntAct/BioGRID) [PMID 31980649]; RP9 (BioGRID) [PMID 33961781]; RPL18A (BioGRID) [PMID 34870550]; RPL7 (BioGRID) [PMID 34870550]; RPS15A (BioGRID) [PMID 34870550]; RPS27A (IntAct/BioGRID) [PMID 31980649]; RPS28 (BioGRID) [PMID 34870550]; RPS3 (BioGRID) [PMID 34870550]; RPS4X (BioGRID) [PMID 34870550]; RUVBL1 (IntAct/BioGRID) [PMID 31980649]; SCAF4 (BioGRID) [PMID 22939629]; SDHAF2 (BioGRID) [PMID 22939629]; SFXN1 (IntAct/BioGRID) [PMID 31980649].
SH3BGRL interacts with SH3KBP1 (IntAct/BioGRID) [PMID 31980649]; SLC25A1 (IntAct/BioGRID) [PMID 31980649]; SLC25A3 (IntAct/BioGRID) [PMID 31980649]; SLC25A6 (IntAct/BioGRID) [PMID 31980649]; SNRPF (BioGRID) [PMID 22939629]; SQSTM1 (IntAct/BioGRID) [PMID 31980649]; STAT6 (BioGRID) [PMID 22939629]; STK39 (IntAct/BioGRID) [PMID 31980649]; STUB1 (BioGRID) [PMID 22939629]; SVIL (IntAct/BioGRID) [PMID 31980649, 33961781]; TAF1 (BIND) [PMID 12808131]; TES (BioGRID) [PMID 28378594]; TMEM14C (IntAct/BioGRID) [PMID 31980649]; TMOD3 (IntAct/BioGRID) [PMID 31980649]; TOMM34 (IntAct/BioGRID) [PMID 31980649]; TRIAP1 (BioGRID) [PMID 31536960]; TRIM67 (BioGRID) [PMID 36215168]; TUBA1C (IntAct/BioGRID) [PMID 31980649]; TUBB4B (IntAct/BioGRID) [PMID 31980649]; TWF1 (IntAct/BioGRID) [PMID 31980649]; TWF2 (IntAct/BioGRID) [PMID 31980649]; UACA (BioGRID) [PMID 33961781]; VDAC1 (IntAct/BioGRID) [PMID 31980649]; WDR1 (IntAct/BioGRID) [PMID 31980649]; ZC3H13 (BioGRID) [PMID 33961781].
SH3BGRL interacts with ZNF397 (BioGRID) [PMID 33961781].